Organism: Homo sapiens
Source: Harmonizome dataset HMDB Metabolites of Enzymes
Set type: metabolite
Association: protein-metabolite associations by manual literature curation
Measurement: association by literature curation

Genes (16):
- NME6 (NME/NM23 nucleoside diphosphate kinase 6)
- RRM2B (ribonucleotide reductase regulatory TP53 inducible subunit M2B)
- NME4 (NME/NM23 nucleoside diphosphate kinase 4)
- UCK1 (uridine-cytidine kinase 1)
- UCKL1 (uridine-cytidine kinase 1 like 1)
- RRM2 (ribonucleotide reductase regulatory subunit M2)
- NME3 (NME/NM23 nucleoside diphosphate kinase 3)
- NME1 (NME/NM23 nucleoside diphosphate kinase 1)
- NME2 (NME/NM23 nucleoside diphosphate kinase 2)
- NME7 (NME/NM23 family member 7)
- GUK1 (guanylate kinase 1)
- NME5 (NME/NM23 family member 5)
- PKLR (pyruvate kinase L/R)
- RRM1 (ribonucleotide reductase catalytic subunit M1)
- PKM (pyruvate kinase M1/2)
- UCK2 (uridine-cytidine kinase 2)

Gene set: dGDP
A purine 2'-deoxyribonucleoside 5'-diphosphate having guanine as the nucleobase. (Chemical Entities of Biological Interest Ontology, CHEBI_28862)
Link: http://www.hmdb.ca/metabolites/HMDB00960
